Organism: Drosophila melanogaster
Source: Alliance of Genome Resources curated wild-type expression

Genes expressed here (1):
- Dsk (Drosulfakinin): (adult stage, in situ reporter) PMID:31628317

Structure: adult Drosulfakinin MP1b neuron
Adult Drosulfakinin MP1 neuron that does not project to the optic lobe (Wu et al., 2019). In the brain, it has postsynapses in the ipsilateral superior lateral and intermediate protocerebrum and superior clamp, and presynapses in the gnathal ganglion, the ipsilateral and contralateral anterior ventrolateral protocerebrum, the ipsilateral superior lateral protocerebrum and the contralateral flange (Schlegel et al., 2024; Dorkenwald et al., 2024). Within the VNC, it fasciculates with the median tract of dorsal cervical fasciculus I and sends output to multiple regions (Takemura et al., 2024; Marin et al., 2024). There is one of these cells per hemisphere (Wu et al., 2019; Schlegel et al., 2024; Dorkenwald et al., 2024; Sturner et al., 2025).
Identifier: FBbt:00051434
Synonyms: descending neuron of the posterior brain DNp62; DNxn089; DSKMP1B
Parent terms: is a supraesophageal ganglion neuron; is a adult Drosulfakinin MP1 neuron
